PMC5321451-pone.0172498.s009.xlsx-up MM Vs PM-Unnamed 7
Homo sapiens, Enrichr library Rummagene signatures

Study: PMC5321451
Set type: gene sets mined from supplementary tables of open-access papers
Resource: https://rummagene.com/

Labelled up (34):
AKAP6, ALDH1A1, ATRX, BOD1L1, C7, CCDC88A, CD200, CFI, CHD9, DLK1, EYA1, EYA4, HSP90AB1, HSP90AB3P, IGFBP3, KCNJ10, LUC7L3, MYH10, OLIG1, OLIG2, PPIG, PRRC2C, RBBP6, RBM25, SLC5A3,
SMARCA1, SMC3, SOX8, SPP1, TOP2A, TPR, TTC3, ZNF12, ZNF334
